Set: aldose reductase (NADPH) activity
Species: Homo sapiens
Database: Harmonizome dataset GO Molecular Function Annotations 2025
Link: http://amigo.geneontology.org/amigo/term/GO:0004032
Set type: molecular function
Association: gene-molecular function associations from curated gene annotations
Measurement: association by literature curation

Genes (11):
AKR1A1, AKR1B1, AKR1B10, AKR1B15, AKR1C1, AKR1C2, AKR1C3, AKR1C4, AKR1D1, AKR1E2, AKR7A2
